Organism: Homo sapiens
Source: Harmonizome dataset Tabula Sapiens Gene-Cell Associations
Set type: cell type
Association: gene-cell type associations by differential expression of gene across cell types
Measurement: gene expression by RNA-seq

Genes (100):
APOA1, SERPINA1, CDKN2A, CENPV, KLB, SEMA3D, GPC3, SBK1, TMEM86B, RAD51AP1, CALCB, CHAC1, ADGRG6, B3GAT1, UCHL1, HELLS, PSMC3IP, GABRA2, RIPPLY3, RANBP1, L1TD1, MAD2L1, CLSPN, UNC13C, MCM7,
COL9A3, ORC6, CCDC150, KRT18, CDK1, CENPK, UBE2C, DUSP9, CENPF, ZNF695, SKA1, IGF2, XRCC2, STMN1, DNA2, GINS2, MELK, RFC3, MEST, CCNB1, ZWINT, MND1, CSPP1, CDCA8, DSCC1,
DRAXIN, ADAMTS18, CENPU, PEG10, SULT1E1, MARCKSL1, UHRF1, BRCA1, NCAPG, PAFAH1B3, NNAT, DCBLD1, KIF2C, LUZP2, CTXN1, KNOP1, PHGDH, CKS1B, TNNT1, CHAF1A, EFNA5, FANCI, PSPH, LIPC, FEN1,
PRC1, LAYN, TAC3, CENPN, TRAIP, IGSF1, ATP2B1, CBX1, MCM10, ZNF730, LIN28A, FBXO5, GDF6, TTK, MTHFD2, CDK4, PON2, RFC5, CALB1, GABRB1, SNRNP40, GLDC, HMGN1, TOP2A, PRIM2

Set: Heart-hepatocyte
hepatocyte from heart associated with CL_0000182 (Tabula Sapiens)
